Organism: Mus musculus
Source: miEAA, miRTarBase mature

microRNAs (1):
mmu-miR-188-3p

microRNA set: ATG7
